broken chromosome clustering
Mus musculus, Gene Ontology annotations

The process of bringing together chromosomes fragments resulting from DNA damage. Broken chromosome tethering during mitosis ensures clustered segregation of the fragments to a single daughter cell nucleus, facilitating re-ligation with limited chromosome scattering and loss and enhancing genome integrity.

Identifier: GO:0141112
Parent terms: is a chromosome organization; part of DNA damage response
Aspect: biological process
Evidence codes: IEA electronic annotation; ISO sequence orthology

Genes annotated directly (2):
- Topbp1 (topoisomerase (DNA) II binding protein 1): involved in, IEA; ISO
- Cip2a (cell proliferation regulating inhibitor of protein phosphatase 2A): involved in, ISO
